HOXA9
Homo sapiens, miEAA, NPInter mature

microRNAs (153):
hsa-miR-183-3p hsa-miR-577 hsa-miR-142-3p hsa-miR-548n hsa-miR-769-3p hsa-miR-342-3p hsa-miR-561-3p hsa-miR-223-3p hsa-miR-1290 hsa-miR-4255 hsa-miR-2355-5p hsa-miR-126-3p hsa-miR-4282 hsa-miR-33a-3p hsa-miR-92a-1-5p hsa-miR-4310 hsa-miR-548p hsa-miR-138-1-3p hsa-miR-583 hsa-miR-3130-3p hsa-miR-655-3p hsa-miR-3129-5p hsa-miR-582-3p hsa-miR-466 hsa-miR-641
hsa-miR-4280 hsa-miR-31-3p hsa-miR-421 hsa-miR-4307 hsa-miR-18a-3p hsa-miR-544a hsa-miR-3065-3p hsa-miR-3145-3p hsa-miR-889-3p hsa-miR-548o-3p hsa-miR-155-3p hsa-miR-3166 hsa-miR-501-3p hsa-miR-145-3p hsa-miR-4264 hsa-miR-3140-3p hsa-miR-518a-3p hsa-miR-34b-3p hsa-miR-485-3p hsa-miR-548b-3p hsa-miR-1468-5p hsa-miR-298 hsa-miR-139-3p hsa-miR-4302 hsa-miR-205-3p
hsa-miR-4314 hsa-miR-502-3p hsa-miR-137-3p hsa-miR-452-3p hsa-miR-195-3p hsa-miR-1284 hsa-miR-16-2-3p hsa-miR-1236-3p hsa-miR-3163 hsa-miR-3143 hsa-miR-25-3p hsa-miR-340-3p hsa-miR-26b-3p hsa-miR-199a-3p hsa-miR-590-3p hsa-miR-664a-3p hsa-miR-527 hsa-miR-376a-5p hsa-miR-1179 hsa-miR-133b hsa-miR-575 hsa-miR-548c-3p hsa-miR-5195-3p hsa-miR-20a-3p hsa-miR-873-5p
hsa-miR-1272 hsa-miR-4458 hsa-miR-548m hsa-miR-15b-3p hsa-miR-130b-3p hsa-miR-374a-3p hsa-miR-548d-3p hsa-miR-548x-3p hsa-miR-3142 hsa-miR-199b-3p hsa-miR-140-3p hsa-miR-128-3p hsa-miR-367-3p hsa-miR-450b-3p hsa-miR-222-3p hsa-miR-100-3p hsa-miR-3132 hsa-miR-3192-5p hsa-miR-770-5p hsa-miR-3144-3p hsa-miR-802 hsa-miR-10b-3p hsa-miR-92b-3p hsa-miR-548v hsa-miR-26a-2-3p
hsa-miR-559 hsa-miR-1238-3p hsa-miR-224-3p hsa-miR-548s hsa-miR-124-3p hsa-miR-133a-3p hsa-miR-4465 hsa-miR-138-2-3p hsa-miR-365a-3p hsa-miR-606 hsa-miR-624-3p hsa-miR-548g-3p hsa-miR-607 hsa-miR-363-3p hsa-miR-324-3p hsa-miR-141-3p hsa-miR-300 hsa-miR-381-3p hsa-miR-586 hsa-miR-33b-3p hsa-miR-891b hsa-miR-365b-3p hsa-miR-376b-3p hsa-miR-515-3p hsa-miR-1297
hsa-miR-379-3p hsa-miR-1271-5p hsa-miR-622 hsa-miR-98-5p hsa-miR-4500 hsa-miR-7-2-3p hsa-miR-376a-3p hsa-miR-374b-3p hsa-miR-182-3p hsa-miR-568 hsa-miR-34a-3p hsa-miR-600 hsa-miR-18b-3p hsa-miR-1237-3p hsa-miR-196b-3p hsa-miR-196a-3p hsa-miR-656-3p hsa-miR-519e-3p hsa-miR-29b-2-5p hsa-miR-216a-3p hsa-miR-3128 hsa-miR-3681-3p hsa-miR-517b-3p hsa-miR-136-3p hsa-miR-3153
hsa-miR-96-3p hsa-miR-32-3p hsa-miR-556-3p
